Organism: Rattus norvegicus
Source: PathWhiz, Enrichment Map gene sets
Note: members projected from human orthologs

Genes (11):
- Ugdh (UDP-glucose 6-dehydrogenase)
- Hk2 (hexokinase 2)
- Agl (amylo-alpha-1,6-glucosidase and 4-alpha-glucanotransferase)
- Gusb (glucuronidase, beta)
- Ugp2 (UDP-glucose pyrophosphorylase 2)
- Pgm2l1 (phosphoglucomutase 2-like 1)
- Amy2
- Ugt2b1 (UDP glucuronosyltransferase 2 family, polypeptide B1)
- Gck (glucokinase)
- Gpi (glucose-6-phosphate isomerase)
- Pygl (glycogen phosphorylase L)

Pathway: Glycogenosis, Type III. Cori Disease, Debrancher Glycogenosis
Identifier: PW122097
